# GOBP_FEAR_RESPONSE

Organism: Homo sapiens
Source: MSigDB 2026.2.Hs, GO biological process

fear response

Members (21):
- APOE (apolipoprotein E)
- ATP1A2 (ATPase Na+/K+ transporting subunit alpha 2)
- CRHR1 (corticotropin releasing hormone receptor 1)
- DEAF1 (DEAF1 transcription factor)
- DRD1 (dopamine receptor D1)
- DRD2 (dopamine receptor D2)
- DRD4 (dopamine receptor D4)
- EPHB2 (EPH receptor B2)
- GRP (gastrin releasing peptide)
- GRPR (gastrin releasing peptide receptor)
- HTR1A (5-hydroxytryptamine receptor 1A)
- HTR2C (5-hydroxytryptamine receptor 2C)
- MAPK8IP2 (mitogen-activated protein kinase 8 interacting protein 2)
- MDK (midkine)
- MEF2C (myocyte enhancer factor 2C)
- NPAS2 (neuronal PAS domain protein 2)
- NTSR1 (neurotensin receptor 1)
- PENK (proenkephalin)
- PRKAR1B (protein kinase cAMP-dependent type I regulatory subunit beta)
- RAG1 (recombination activating 1)
- UCN (urocortin)

Exact source: GO:0042596
